Organism: Caenorhabditis elegans
Source: Alliance of Genome Resources disease annotations
Evidence codes: IEA electronic annotation

Associated genes (1):
- art-1 (putative very-long-chain enoyl-CoA reductase art-1): implicated via orthology, IEA based on TSC13 (Sce)

Further genes annotated to more specific terms (24):
R74.7, T24B8.7, tsp-17, sph-1, let-756, dlg-1, cpf-2, rskn-1, alr-1, frm-8, eel-1, Y92H12A.5, ogt-1, spk-1, Y66D12A.8, gdi-1, acs-17, rab-39, snn-1, klp-19, pak-1, exc-5, bris-1, acs-4

Disease: non-syndromic intellectual disability
An intellectual disability that is characterized by the absence of associated medical and behavioral signs and symptoms.
Identifier: DOID:0050889
Parent terms: is a intellectual disability
Child terms with annotated genes: non-syndromic X-linked intellectual disability (24)
